# Chromatin Remodeling

Organism: Homo sapiens
Source: miEAA, TAM Function precursor

microRNAs (7):
hsa-mir-132, hsa-mir-199a-2, hsa-mir-21, hsa-mir-223, hsa-mir-31, hsa-mir-512-1, hsa-mir-512-2
